mal
Homo sapiens, Harmonizome dataset GeneRIF Biological Term Annotations

mal, T-cell differentiation protein. The protein encoded by this gene is a highly hydrophobic integral membrane protein belonging to the MAL family of proteolipids. The protein has been localized to the endoplasmic reticulum of T-cells and is a candidate linker protein in T-cell signal transduction. In addition, this proteolipid is localized in compact myelin of cells in the nervous system and has been implicated in myelin biogenesis and/or function. The protein plays a role in the formation, stabilization and maintenance of glycosphingolipid-enriched membrane microdomains. Down-regulation of this gene has been associated with a variety of human epithelial malignancies. Alternative splicing produces four transcript variants which vary from each other by the presence or absence of alternatively spliced exons 2 and 3. [provided by RefSeq, May 2012] (NCBI Entrez Gene Database, 4118)

Set type: biological term
Association: gene-biological term associations from literature-supported statements describing functions of genes
Measurement: association by literature curation

Genes (32):
- ACTG1 (actin gamma 1)
- BTK (Bruton tyrosine kinase)
- CADM1 (cell adhesion molecule 1)
- CASP1 (caspase 1)
- CAV1 (caveolin 1)
- CREB1 (cAMP responsive element binding protein 1)
- DSG1 (desmoglein 1)
- IGFBP7 (insulin like growth factor binding protein 7)
- IL10 (interleukin 10)
- IL18RAP (interleukin 18 receptor accessory protein)
- IRAK1 (interleukin 1 receptor associated kinase 1)
- IRAK4 (interleukin 1 receptor associated kinase 4)
- LAT (linker for activation of T cells)
- LCK (LCK proto-oncogene, Src family tyrosine kinase)
- MAL (mal, T cell differentiation protein (MAL blood group))
- MIR124-2 (microRNA 124-2)
- MMP9 (matrix metallopeptidase 9)
- MRTFA (myocardin related transcription factor A)
- MUC1 (mucin 1, cell surface associated)
- MYD88 (MYD88 innate immune signal transduction adaptor)
- PIK3CG (phosphatidylinositol-4,5-bisphosphate 3-kinase catalytic subunit gamma)
- PTK2 (protein tyrosine kinase 2)
- SLIT2 (slit guidance ligand 2)
- SLURP1 (secreted LY6/PLAUR domain containing 1)
- TICAM2 (TIR domain containing adaptor molecule 2)
- TIRAP (TIR domain containing adaptor protein)
- TLR2 (toll like receptor 2)
- TLR4 (toll like receptor 4)
- TLR9 (toll like receptor 9)
- TNNI1 (troponin I1, slow skeletal type)
- TRAF6 (TNF receptor associated factor 6)
- ZIC2 (Zic family zinc finger 2)
